Organism: Homo sapiens
Source: ChEA3 tissue library, prostate
Content: genes co-expressed with the factor in samples of this tissue

Co-expressed genes (300):
ZNF92 GTPBP10 ZNF138 PHTF2 ZNF107 NDUFA5 ZBTB41 LARP4 TRIM59 IFT56 DCP2 TSNAX NLGN1 ZDHHC20 ZNF678 CEP97 CFAP97 DNAJC22 SLC25A40 LIN54 ELMOD2 CDK14 NEK2 PBK SMU1
AGGF1 DHX36 ZNF148 DTWD2 MFN1 CNOT7 BBS10 HLTF MAGOHB FYTTD1 ATF1 SNX4 MAGEA1 PMPCB ATL3 CCNT1 CCSAP AP1AR PDHX SAXO6 CAPZA2 NUP133 CENPH RAD51AP1 EIF4B
MIER3 MOB4 DLD CYP51A1 SMAD5 POT1 AHCTF1 CUL5 ACAP2 PARPBP HOOK1 FIGNL1 PSMC2 KIAA1586 TRIM23 CBX3 MRPS35 CENPQ CPSF2 ALG10B MRS2 ERI2 RP11-313J2.1 NUF2 NUDT21
TMEM209 ZNF595 PANK3 RAD17 PPAT MRPS33 SCML2 PRKAA1 CENPU DBF4 RHOT1 GMPS ESCO2 FAM111B DEPDC1 SP4 DCLRE1A HAUS6 SMIM30 APPL1 AC004381.6 RSBN1L LRRC58 CCNE2 TOPBP1
LBR TIPRL TRMT10A UBE2T NXF2 RPAP3 FAM114A2 GTF2A1 CAND1 DLAT DHFR DCK UHMK1 MIS12 RABL3 FBXO45 CDKN1B NEK7 ACBD5 SELENOI CYCS MRPL3 HSPD1 HMMR HBS1L
TWF1 SDE2 NEMP1 BLTP3B OSBPL8 RMI1 ABHD10 NDUFS1 MTMR6 C6orf120 SUV39H2 TMEM106C GFM1 MRPS22 PIK3R4 RSRC1 CBLL1 YEATS4 MRPS30 TRUB1 NDUFB5 MAGT1 CCDC126 KLHL8 MTX3
SLC39A8 IPO8 CAAP1 C2orf69 MTFR1 FRG1JP MAK16 EPRS1 ZNF714 MAD2L1 DUS4L SSX2B TFB2M TMPO GPR180 PGGT1B ZNF800 GXYLT1 LIN7A KRR1 FANCF XPOT CREBL2 SSX2IP CEP70
NUP205 NAP1L1 RFC3 DCUN1D1 LYRM7 KBTBD7 TMEM135 TMED7 EIF2A SCML1 CLGN KLHL9 ASNSD1 MRPS14 GPAM ZNG1E GPN3 ZBTB6 IPO7 DBT ANKIB1 TRMT10C AGPAT5 NXF2B WDR3
MCUR1 DCTN6 FRG1DP FBXO28 PUS7 TOMM20 ZFP37 TMEM68 EIF1AX DR1 KLHL28 ARPP19 CKAP2 ECT2 ZNF100 UBE2V2 ZNF260 PACSIN1 TBCCD1 THUMPD3 RPL22L1 UCHL5 ELAPOR2 SMIM13 ORC5
DSCC1 C5orf24 KIF21A RNF6 ZBTB33 ZNF887P COPS3 GDI2 PANK1 PUS3 PRIM1 TBK1 YOD1 STYX CTDSPL2 GINS1 CBX5 TOM1L1 PIGW LIN9 HEATR1 PTER CSAG1 ZFP91 RCN2
DDX21 SSBP1 DBR1 USP13 SRP9 MTPN ZFP1 RP11-402P6.15 UBE3C TATDN3 SLF1 SSR1 IFT74 RCHY1 SPRTN USP1 CIAO2A UMPS MTERF1 ATP6V1A GRPEL2 GTF2E1 NVL NECAP1 DARS2
NSL1 MBLAC2 CLPX MRPL42 SLC27A2 CCDC117 KLHL11 EXOC5 FANCD2 PPP2R5C API5 RPGRIP1L NCR3LG1 SCOC SUZ12 MLLT10P1 ZNF24 FAM218A BAG4 TMEM167A PURB LMBRD2 ARMC1 SLAIN1 ISCA1

Transcription factor: THAP5 (THAP domain containing 5)
